Set: PACS1
Species: Homo sapiens
Database: Harmonizome dataset Pathway Commons Protein-Protein Interactions
Description: phosphofurin acidic cluster sorting protein 1. This gene encodes a protein with a putative role in the localization of trans-Golgi network (TGN) membrane proteins. Mouse and rat homologs have been identified and studies of the homologous rat protein indicate a role in directing TGN localization of furin by binding to the protease's phosphorylated cytosolic domain. In addition, the human protein plays a role in HIV-1 Nef-mediated downregulation of cell surface MHC-I molecules to the TGN, thereby enabling HIV-1 to escape immune surveillance. [provided by RefSeq, Jul 2008] (NCBI Entrez Gene Database, 55690)
Link: http://www.ncbi.nlm.nih.gov/gene/55690
Set type: interacting protein
Association: protein-protein associations from low-throughput or high-throughput protein-protein interaction data
Measurement: association by data aggregation

Genes (459):
DHX15, PRDX4, RCBTB1, RPS16, PEBP1, LARP1, SNRNP70, KRT75, RANBP2, HADHB, HNRNPF, PYGL, ILF2, DSG1, RPS9, DDX5, NUCLEOLIN, JUP, RO60, RPL34, UBC, GPI, TTBK2, PRDX1, CUL3,
KRT9, DOK7, HNRNPC, PURA, AGO2, RPLP0, TUBB, RPL28, ACTA2, RBM39, PRPF38B, PPP2R1A, PLOD1, FLG2, RRP1, SRSF7, KARS1, RPL6, GSTP1, SMARCC2, TIA1, EPRS1, PDIA3, RPL22, CARM1,
EEF1A1, RPS6, MTPN, PKD2, FTO, SNRPE, RANBP6, GUCY2F, SNRPG, ANK2, NAP1L4, ATP5F1B, PKM, PTBP1, RPL10L, PFN1, LANCL1, SPTBN1, TGM1, LYAR, HNRNPH2, RSL1D1, RPS10, NIPSNAP1, YBX3,
SERBP1, RPL14, AGL, P4HB, VIM, H1-2, RPL23A, HSPD1, GTPBP4, TCP1, PRPF6, MYBBP1A, RBM4B, SRSF11, AZGP1, FTSJ3, PRDX2, SMC1A, DDX3X, YWHAE, MOV10, THOC6, HSPA4L, NOP2, HSPE1,
KRT6C, GPC6, CCT7, SSB, STIP1, H4C6, ALB, RPL5, H1-10, DPF2, IPO5, PUF60, IMPDH2, U2AF2, SNRPF, PPP1CC, MDH2, UBA5, CPSF6, CSNK2B, TUBA4A, KRT71, STRBP, SNRPB, SNRNP200,
RPL36, SSBP1, IGF2R, RPL10, PRKDC, TXN, STRAP, KHSRP, RPS3, RBM28, CLTCL1, HSPA9, TRIM28, ENO1, RPL8, WBP2, PRMT1, CEP43, RPL35A, RPS20, GABARAPL2, RPL18, HNRNPAB, KEAP1, TNRC6B,
PRDX3, C18orf32, G3BP2, WDR77, RPLP1, DOK1, RAB11FIP5, FUS, RPL31, HNRNPA1, KRT33B, KRT6B, ACTB, SMARCA4, POLR2E, RPL4, CSNK2A1, FAU, RPS25, ARG1, TMC1, UBA52, PCMT1, DHX36, RPS4X,
TSR2, HNRNPH1, PABPC4, RPS24, PRPF19, SRSF3, GARS1, RPL11, RPL12, NUDT1, RPS8, ALYREF, CLTC, TRIM21, DSG4, PABPC1, RBBP4, DYNC1LI1, NEDD4, PWP1, RFC2, RPL27, DSP, RTRAF, AHSA1,
ILF3, HSPA1L, PRPH, PHGDH, DUT, DGAT2L7P, LGALS3BP, H2BC21, KRT77, RPL10A, NFKB1, DDX17, ATP6V1G2, HSPA6, XRCC6, CAD, HNRNPA2B1, IRGQ, TRPV4, HADHA, SNRPC, FURIN, UNC80, HSPA1B, KRT82,
EIF4A1, SRSF10, TUBB4B, KRT76, HSPA7, NUP210, NIPSNAP2, RPL19, HSPH1, LUC7L2, XRN2, PSPC1, XRCC5, PPP2CB, ACAT1, HNRNPK, JUN, ANKFY1, RTCB, NOC3L, MCCC2, KRT5, PLRG1, CKAP4, TARDBP,
CAPZB, RFC4, IGF2BP1, ATG3, RPS7, DNAJC10, HNRNPR, IGF2BP3, KRT16, KRT80, RPL7A, RPS15A, HSPA5, PPP2CA, KRT3, RPLP2, PPIA, HSP90B1, EXOSC3, CDC5L, VAMP4, NUDT21, AP1G1, HSP90AA1, ATP5F1A,
SEC23A, PAICS, SNRPD2, SQSTM1, S100A9, NAP1L1, KRT35, EEF1B2, G3BP1, NCBP1, GGA3, ZNF638, HNRNPDL, GM2A, HNRNPH3, ATG7, GABARAP, HSP90AA2P, PRDX6, NUP88, BCL2L2-PABPN1, AGO1, RPL24, TUFM, CSTA,
KRT85, TUBA1C, AP2A1, VSIG8, SPTAN1, RBM34, RPL15, WDR62, SRSF2, DHX9, SF3B4, TMEM160, RPS19, MARS1, KRT24, RPL13A, TOP1, EFTUD2, HSP90AB1, SNRPA, KYAT3, HNRNPL, DDX1, HYOU1, STBD1,
KRT6A, ONECUT1, NBR1, GRWD1, ATG16L1, RPL3, YWHAZ, HNRNPD, PAIP2, AAMP, CCT2, TAF15, HSPB1, KRT1, SRSF1, MAP1B, RPS13, PDIA6, H2BC13, YBX1, SYNCRIP, MIF, PDXK, HSPA4, RPS23,
DAP3, TGM3, PHB2, SLC25A5, TUBB1, RFC1, HSD17B10, HNRNPA0, CKB, ACTBL2, DDX24, CCT6A, YAE1, RPL7, EIF2AK2, GFAP, HNRNPU, CCT3, C1QBP, CDSN, RPS11, U2AF1, RPS5, RPL30, HNRNPM,
SERPINB3, TRAP1, SDHA, KRT78, RPL23, HNRNPA3, PABPN1, GTF3C3, LIN7A, SEC24C, HSPA8, PDCD6, KRT14, LRRC15, PRKCI, KRT31, KRT2, H2AC4, TBC1D2B, TIAL1, AP3D1, GAPDH, HNRNPUL1, EEF1G, MPP2,
RAE1, EWSR1, CANX, SNRNP27, NOM1, SRSF4, RBMXL2, CTPS1, DLST, EBNA1BP2, RPL21, SFPQ, PLOD3, PFN2, SRSF5, ATG4B, SEC23B, SLC25A3, CALR, HACD3, SERPINH1, DNAJA1, SMARCB1, SNRPD1, KRT10,
PHB1, SMARCC1, ELAVL1, RPS18, RPS2, KRT13, EEF2, ALDH3A2, TFG, MATR3, RPS17, TSLIG3A, DHX30, DDX21, RPTN, CLCN7, AAK1, NEK9, CHTOP, PKP1, EEF1A2, ENO2, SNRPD3, SSR4, RCN2,
DAZAP1, TUT4, RPL13, TRIM45, TRA2A, PPP3CB, NPM1, CTSA, WDR5
